CDCA8
Homo sapiens, Harmonizome dataset Pathway Commons Protein-Protein Interactions

cell division cycle associated 8. This gene encodes a component of the chromosomal passenger complex. This complex is an essential regulator of mitosis and cell division. This protein is cell-cycle regulated and is required for chromatin-induced microtubule stabilization and spindle formation. Alternate splicing results in multiple transcript variants. Pseudgenes of this gene are found on chromosomes 7, 8 and 16. [provided by RefSeq, Apr 2013] (NCBI Entrez Gene Database, 55143)

Link: http://www.ncbi.nlm.nih.gov/gene/55143
Set type: interacting protein
Association: protein-protein associations from low-throughput or high-throughput protein-protein interaction data
Measurement: association by data aggregation

Genes (124):
- CHAMP1 (chromosome alignment maintaining phosphoprotein 1)
- ZNF585A (zinc finger protein 585A)
- RPL17 (ribosomal protein L17)
- ADNP (activity dependent neuroprotector homeobox)
- MIS12 (MIS12 kinetochore complex component)
- ZNF552 (zinc finger protein 552)
- ZNF302 (zinc finger protein 302)
- SGO2 (shugoshin 2)
- ZFP1 (ZFP1 zinc finger protein)
- SUMO1 (small ubiquitin like modifier 1)
- WIZ (WIZ zinc finger)
- INCENP (inner centromere protein)
- CBX3 (chromobox 3)
- SGO1 (shugoshin 1)
- EHMT1 (euchromatic histone lysine methyltransferase 1)
- ZNF688 (zinc finger protein 688)
- H3C15 (H3 clustered histone 15)
- ZNF649 (zinc finger protein 649)
- ZNF620 (zinc finger protein 620)
- NIPBL (NIPBL cohesin loading factor)
- NARF (nuclear prelamin A recognition factor)
- RBBP7 (RB binding protein 7, chromatin remodeling factor)
- SMARCA2 (SWI/SNF related BAF chromatin remodeling complex subunit ATPase 2)
- RSL1D1 (ribosomal L1 domain containing 1)
- RCN1 (reticulocalbin 1)
- POGZ (pogo transposable element derived with ZNF domain)
- SIRT1 (sirtuin 1)
- ZNF324 (zinc finger protein 324)
- BIRC5 (baculoviral IAP repeat containing 5)
- EHMT2 (euchromatic histone lysine methyltransferase 2)
- PPP2R5A (protein phosphatase 2 regulatory subunit B'alpha)
- ESPL1 (extra spindle pole bodies like 1, separase)
- ZNF274 (zinc finger protein 274)
- BCL7A (BAF chromatin remodeling complex subunit BCL7A)
- SUV39H2 (SUV39H2 histone lysine methyltransferase)
- PPP2CA (protein phosphatase 2 catalytic subunit alpha)
- ELAVL1 (ELAV like RNA binding protein 1)
- KIF20A (kinesin family member 20A)
- CCNB2 (cyclin B2)
- ZNF747 (zinc finger protein 747)
- ZFP82 (ZFP82 zinc finger protein)
- ZNF462 (zinc finger protein 462)
- PEBP1 (phosphatidylethanolamine binding protein 1)
- RACGAP1 (Rac GTPase activating protein 1)
- ZNF280D (zinc finger protein 280D)
- CBX5 (chromobox 5)
- EBNA1BP2 (EBNA1 binding protein 2)
- CENPA (centromere protein A)
- ZMYM3 (zinc finger MYM-type containing 3)
- SMARCA4 (SWI/SNF related BAF chromatin remodeling complex subunit ATPase 4)
- PMF1 (polyamine modulated factor 1)
- KPNA4 (karyopherin subunit alpha 4)
- RCC2 (regulator of chromosome condensation 2)
- ZNF324B (zinc finger protein 324B)
- MAP7D3 (MAP7 domain containing 3)
- ZNF764 (zinc finger protein 764)
- C1QBP (complement C1q binding protein)
- BUB1 (BUB1 mitotic checkpoint serine/threonine kinase)
- SUZ12 (SUZ12 polycomb repressive complex 2 subunit)
- ACTL6A (actin like 6A)
- HLA-DRB3 (major histocompatibility complex, class II, DR beta 3)
- STAG2 (STAG2 cohesin complex component)
- ZNF227 (zinc finger protein 227)
- LRIF1 (ligand dependent nuclear receptor interacting factor 1)
- PRR14 (proline rich 14)
- EMD (emerin)
- RPL26L1 (ribosomal protein L26 like 1)
- SCAI (suppressor of cancer cell invasion)
- MAU2 (MAU2 sister chromatid cohesion factor)
- ZNF773 (zinc finger protein 773)
- CCNB1 (cyclin B1)
- KIF23 (kinesin family member 23)
- CBX1 (chromobox 1)
- ZNF264 (zinc finger protein 264)
- KPNA2 (karyopherin subunit alpha 2)
- AURKA (aurora kinase A)
- GAS2L3 (growth arrest specific 2 like 3)
- HNF4A (hepatocyte nuclear factor 4 alpha)
- CHAF1A (chromatin assembly factor 1 subunit A)
- CHAF1B (chromatin assembly factor 1 subunit B)
- CDK1 (cyclin dependent kinase 1)
- AHDC1 (AT-hook DNA binding motif containing 1)
- SUMO2 (small ubiquitin like modifier 2)
- TIMM50 (translocase of inner mitochondrial membrane 50)
- ZNF483 (zinc finger protein 483)
- ZNF568 (zinc finger protein 568)
- KIF2C (kinesin family member 2C)
- ZNF8 (zinc finger protein 8)
- RPL26 (ribosomal protein L26)
- TTK (TTK protein kinase)
- PPP2CB (protein phosphatase 2 catalytic subunit beta)
- ZNF45 (zinc finger protein 45)
- CAVIN1 (caveolae associated protein 1)
- ZNF829 (zinc finger protein 829)
- MAPKAPK5 (MAPK activated protein kinase 5)
- ZNF625 (zinc finger protein 625)
- ZNF460 (zinc finger protein 460)
- RPL5 (ribosomal protein L5)
- RANBP2 (RAN binding protein 2)
- ZNF585B (zinc finger protein 585B)
- SENP7 (SUMO specific peptidase 7)
- KPNA3 (karyopherin subunit alpha 3)
- XPO1 (exportin 1)
- UBE2I (ubiquitin conjugating enzyme E2 I)
- RLF (RLF zinc finger)
- MRPS7 (mitochondrial ribosomal protein S7)
- AKAP8 (A-kinase anchoring protein 8)
- SUV39H1 (SUV39H1 histone lysine methyltransferase)
- NEK3 (NIMA related kinase 3)
- TRIM28 (tripartite motif containing 28)
- RBBP4 (RB binding protein 4, chromatin remodeling factor)
- AURKB (aurora kinase B)
- ZNF566 (zinc finger protein 566)
- ZNF569 (zinc finger protein 569)
- YBX3 (Y-box binding protein 3)
- ZNF689 (zinc finger protein 689)
- PPP2R5E (protein phosphatase 2 regulatory subunit B'epsilon)
- DSN1 (DSN1 component of MIS12 kinetochore complex)
- ZNF518A (zinc finger protein 518A)
- ZNF195 (zinc finger protein 195)
- NSL1 (NSL1 component of MIS12 kinetochore complex)
- IPO8 (importin 8)
- UBC (ubiquitin C)
- ZNF724 (zinc finger protein 724)
